# MEF2B (myocyte enhancer factor 2B)

Organism: Homo sapiens
Source: ChEA3 tissue library, lymphatic
Content: genes co-expressed with the factor in samples of this tissue

Co-expressed genes (300):
ACY3, RGS13, RASGRF1, TBX10, SPMIP7, MS4A12, FANCA, BIK, SERPINA9, NEUROG2, NKX6-3, HLA-DMA, WNT10A, IRAG2, MAP3K7CL, HIGD1AP10, LIPI, BTNL2, POU2AF2, IBSP, RBMY1A3P, ANKRD34B, RP11-433C9.3, USP2, IGHVII-60-1,
RGS21, SH2B2, TBXT, SERPINA12, PHF6, PRKCD, MYBPC1, CTD-2557P19.4, HIRAP1, APOBEC1, SRMS, CD40, VDAC1P9, RP11-49G2.4, VCX, DUSP29, HMCES, KCNJ11, CHRNA1, ZNF215, IGLJ1, TRBV29OR9-2, CAMK2B, CCDC85A, LSM8,
GALNT14, PXDNL, ELL3, PARP1, IGHD3-16, RBMXL2, GNG13, LSAMP, RPL32P9, LINC03040, NMU, RP11-1053O12.1, TNFRSF17, IGLJ5, XXBAC-BPG248L24.10, HLA-DMB, ARX, DTX1, CYB561A3, ANGPTL6, E2F1, CD83, AC010141.8, XIRP1, CCDC140,
HLA-DRA, PIP, XKRX, RBBP7, RP11-640N20.1, MYBPH, CEND1, BASP1, IGLV3-7, TRAF4, MMP11, HLA-DOB, AP003385.2, REEP2, RFTN1, CTPS2, RP11-349G13.2, NAPSB, FAM184A, DENND6B, CCDC110, AC011515.2, RP11-673C5.1, RP11-359P18.1, RP11-486O13.5,
NLRP4, DEF8, MARCKSL1, SH3GL2, BTNL9, CTD-2045M21.1, NUGGC, POU3F1, CD79B, IL40, CLEC17A, GCSAM, ESPNP, WEE1, GUCA1A, SLC2A5, RP11-228G3.1, RCCD1, BIRC7, CTD-2318O12.1, RMI2, RPL23AP94, RP11-125A15.3, ATP6V1C2, RPS6P23,
IGLJ4, SEMA4A, MCOLN2, RP11-216P6.2, TACC3, E2F5, RASSF6, MAG, CBX3P6, BPNT1, SPIB, KLHL6, RP11-927P21.8, MMP3, HLA-DPA3, IGLC4, RP11-22B23.2, TCEA1, CLECL1, DEFB117, SLBP, RBMY2HP, TCF3, CFAP20DC, SDR16C5,
NUDT1, WNT2, TMEM132B, GRHPR, RP1-151B14.9, PIF1, SNX10, HLA-DRB1, HMGN1, SERPINA2, MYOD1, RASAL1, TOR3A, ZNF511, RP11-551L14.7, FMN2, RP13-685P2.7, KCNN3, PRPSAP2, SNX29P2, FCRL3, FBXO41, POLD4, AFF2, NLRP11,
IFI30, MBD4, SIAH2, FAM194C, HMX2, CTSZ, SNX8, CALHM3, LYSMD2, IGKV2OR2-2, PLPP4, H2BW2, GTSF1, C21orf58, CFAP73, VOPP1, RP11-811O14.1, RP1-161N10.1, TEKT5, FRMPD3, SGPP1, AJ239321.3, PFDN6, NFATC1, TMEM243,
ZNF706, RRAS2, RP11-514P8.6, AC004980.8, CTA-714B7.4, CH507-9B2.1, SNAP23P1, RP11-434D2.9, CD79A, NCF1, CENPH, RBM17, RP11-252A24.8, HDAC1, RP11-330H6.5, ZNF603P, SMARCB1, POU2F2, DBIP2, RP11-398A8.2, NFKBIE, NCF1C, IGHD2-2, CDCA3, ANKRD13A,
SEC61B, RP1-228P16.1, RP11-155G14.1, DDX11, SPATS2, CORO6, SLC25A19, BCL7A, PRKRIP1, TEX19, NPIPB11, LL0XNC01-240C2.1, NPAS1, IL4R, RASSF4, SLC8A3, RP11-139G7.1, PDCL2, ZNF581, CH507-236L23.4, RPS29P2, FCRLA, QSOX2, SYVN1, ACADM,
BCL2A1, SLC25A5, METAP2, PPP1CC, RP11-393B14.2, CCM2, SYK, SOST, RP3-432I18.1, ELAVL1, BLNK, RPL12P12, CSK, LYZ, EED, RP11-583F2.6, AC125634.1, SLC6A5, MAGEF1, FBXO10, CCDC106, HOXC4, AICDA, RP11-104D21.1, MYBL2,
CDT1, RPS23P6, VPREB3, RUMY1, RP11-370B6.1, IL37, GPR137B, EIF5AP2, H2AZ2, GTSF1L, S1PR2, YBEY, TIMM8A, RUMY4, ENSA, SLC25A6, CBLN3, NOL4, RBM38, HMGB1P1, BORCS8-MEF2B, HLA-DQA2, BNIP3P3, FANCD2, ST14
